# Fungal Lung Diseases

Organism: Rattus norvegicus
Source: Rat Genome Database disease ontology annotations
Evidence codes: IEP expression pattern; ISO sequence orthology

Pulmonary diseases caused by fungal infections, usually through hematogenous spread.

Genes annotated directly (9):
- Nos2 (nitric oxide synthase 2): IEP PMID:10639453
- Il13 (interleukin 13): IEP PMID:16544260; ISO PMID:19752036
- Ccl7 (C-C motif chemokine ligand 7): ISO PMID:20045013
- Tnf (tumor necrosis factor): IEP PMID:16544260
- Gata2 (GATA binding protein 2): IEP PMID:16774119
- C5 (complement C5): ISO PMID:2612053
- Sftpd (surfactant protein D): ISO PMID:20413160 | susceptibility, ISO PMID:20413160
- Il33 (interleukin 33): ISO PMID:25746970
- Sftpa1 (surfactant protein A1): susceptibility, ISO PMID:20413160

Further genes annotated to more specific terms (53):
Cd40, Ccl17, Tlr2, Muc1, Cd209d, Ptgdr2, Ccl20, Fgf2, Tlr4, Gc, Clec7a, Icam1, Ager, Dennd1b, Chia, Ccl19, C3, Ptx3, Csf2, RT1-Db1, Vegfa, Il15, Cxcr3, Sftpc, Tlr9,
Crp, Ccr1, Mbl2, Azin1, Il23a, Clec1a, Il17a, Plat, Sftpb, Il1b, S100b, Itih4, Cyp2c6, Cybb, Mbl1, Tlr1, Ccr7, Ccl2, Ccr6, Tlr6, Ccr2, Il1a, Tnfrsf1a, Elane, Ighe,
RT1-Bb, Cftr, Chit1

Identifier: DOID:9005724
Synonyms: Fungal Lung Disease; fungal lung infectious disease; Pulmonary Fungal Disease; Pulmonary Fungal Diseases; Pulmonary Fungal Infection; Pulmonary Fungal Infections
Parent terms: is a fungal infectious disease; is a lung disease; is a Respiratory Tract Infections
Child terms with annotated genes: pneumocystosis (15); blastomycosis (1); aspergillosis (45)
